Organism: Homo sapiens
Source: ChIP-Atlas target genes
Method: ChIP-seq peaks within 1 kb of the transcription start site, averaged over public experiments; at most 1,000 genes are listed

Genes ranked by mean peak score (1000):
ZNF3, MAP1LC3B2, SLC7A11, CWC25, LBR, MAP2K3, CLTC, WDR81, PLEKHG1, MDC1, BRD2, CBX6, TXN, TNFSF9, UNKL, TEX19, PRDX1, LAMC1, SLC1A5, MAFG, PMVK, SLC41A2, CDK14, RXRA, SQSTM1,
KDM2A, TXNRD1, NBEAL2, FECH, GPR146, PURB, NQO1, CD28, CD68, H4C8, KEAP1, RHBDD3, EWSR1, MKLN1, TUBA1C, RASAL1, RESF1, FAM219A, DNAI1, PSMA3, BACH1, SEC24A, STK40, GCLM, NRDC,
LIMS1, LMBR1, RHEB, VDAC3, CREBZF, YWHAG, RNF11, TACC1, BLMH, PLA2G6, TTC22, RBM4B, HSP90AB1, GSTP1, CHRNA6, IFRD1, FKBP5, MAP2K6, KMT2D, ALDOA, TLR6, ABCB6, UBQLN1, FADD, COX20,
GABARAPL1, SLC9A9, CLEC7A, PSMB6, G3BP1, MIDN, RFFL, PRPF38A, ORC1, PSMD14, SS18L2, MDM2, RABGGTB, SRSF2, MFSD11, SLC16A6, ARSG, ATP6V0E1, RHOG, C15orf62, KCTD20, CANX, PTGES3, ADRM1, TBK1,
KCNAB2, GTF2A1, SRXN1, FTL, EIF4ENIF1, SEC24D, BAZ2A, VCP, PSMD7, PRIM1, ANXA7, SLTM, CYREN, MTRNR2L8, MTRNR2L2, PSMC5, FTSJ3, CASP8, RAB39B, OXSM, NGLY1, SLCO3A1, APOL2, NUMBL, SPTY2D1,
PCYT1A, GHITM, EEF1A1, TCF4, SLC36A4, DYNLRB2, SMIM14, PHKB, ITFG1, SHF, ATG5, GSR, ABHD4, LOXL3, DOK1, IRF8, KCNA2, BATF2, HEMGN, PSMC2, UBC, PSMA1, SELENOK, FGF11, BTBD9,
SPAG5, FBXO40, IDE, FCRL4, KCNN3, LIME1, RBM7, C11orf71, PSMD1, TNRC6A, PCGF5, POC5, PTCH1, SH2B3, PSAP, UCHL1, MSN, PRDM10, ARHGEF2, BLVRB, ZMYND8, CLCF1, UBOX5, FASTKD5, LRRFIP2,
EIF1AY, PSMC3, MSRB1, CAMKK1, DENR, HTATIP2, OSGIN1, CARD8, TMEM37, RAB5IF, POU2F1, PLAA, IFT74, IQSEC1, CCM2, USP14, YPEL5, GADD45A, TRIM38, TMEM130, AP1G1, EMC4, MAP1A, GNPDA1, LARP1,
NDUFAF4, KLHL32, BRF2, PDE1A, PPCDC, SYTL3, NFE2L2, PSMD11, PISD, IL2RA, VPS35L, SETX, UBR4, THOC1, HECTD1, ISG20, ZC2HC1C, ACYP1, TUBA1B, ANKRD39, YEATS2, TBL1X, PSMA5, ZNF165, SLC3A2,
OTUD6B, PSMB2, SCAF11, MALT1, GDI2, FAM107B, ITPKC, UBE2A, TALDO1, DNTTIP2, BCL2L13, DBF4B, TRMT5, SLC38A6, SPAG9, H4C15, H4C14, SEC14L1, RTCA, IVNS1ABP, RUNX1, TNRC6B, PSMA6, TUBA4A, ETV5,
AHCYL1, PPIP5K2, GIN1, TNFRSF10A, MAP2K1, IRAG2, KLC1, GPER1, GABPB1, DGCR6L, MYH11, ZNF219, ACTA2, UIMC1, LY9, RNF168, SCAND1, H4C12, TCAF2, PRDM1, SYNRG, IL10RA, UBXN4, H4C16, SPART,
LCP1, CDV3, PPEF2, ABCF3, TMSB4X, DGAT2L6, PIR, CKLF-CMTM1, CKLF, TSPAN10, NPLOC4, CSE1L, CORO6, RMI1, HNRNPK, SEM1, MNS1, IQGAP2, CLDND1, SORL1, RGPD2, RGPD1, NBN, RASSF6, NCKAP1L,
ZNF43, ZFAND2A, SLC16A3, MACO1, BCAT1, H4C11, CHPF2, RAB21, NFE2L1, LPXN, PSMD9, LOC283710, HPD, ECPAS, PCYOX1L, PTPN2, MYG1, GOLGA7, OR9A4, RUFY3, TXNL1, SLC25A51, REM1, DEFB124, STAT6,
NCF2, RPS6KA1, IL6, COQ8B, SEL1L3, ZFAND5, WDR19, CXCR3, TRIM2, CD44, BEST3, GLIPR1L2, PSMB5, TBP, PSMB1, LOC645177, LINC02909, MRPS21, MSANTD3, MLH1, EPM2AIP1, TMEM140, IL15RA, ASCC1, ANAPC16,
PGD, INO80, CEACAM21, AMPD3, LY96, NINJ2, H2BC10, RERE, PRR29, MME, BLTP3B, JMJD1C, DYNC1LI1, SEPTIN9, TRAF1, APTX, ZFP69B, CCL3, C6orf62, ZPBP2, ZNF592, LIN54, CD84, H4C4, KLHL7,
HMCES, PSMC1, OAS1, LRRC4, H4C3, DAD1, PHTF1, UBQLN2, TXNIP, SLC2A5, MGST3, KHDC4, PALS1, GPN1, CCDC121, SRPK1, RPUSD2, NIT2, MS4A1, BLOC1S2, SPATA13, TMED5, RPS6KC1, CCDC18, E2F6,
ZNF335, TIRAP, ACP6, OIP5, NUSAP1, MKI67, COQ8A, PHF5A, ACO2, PDGFD, NSUN3, DHFR2, USP9X, FBXO16, TM2D2, ADAM9, TBC1D22A, RBM47, TCEANC, SPTLC2, NUP210, LCK, SLCO4A1, COMMD1, CCT4,
NDUFAB1, H2BC12, H2AC12, TNK2, PTK2, DNAJC2, CKAP2, RPL27, NCLN, RNF40, CFAP119, TLNRD1, LARP4, SPRED2, LAPTM5, MON1B, NEDD9, KIAA0319, ARL2, ACADVL, H2BC8, H2AC8, PRR3, MAPRE2, GNL1,
MLLT11, CDC42SE1, VWA5A, DNAJB2, DGLUCY, SRSF10, H3C3, CLPB, TK2, IKBKG, OSER1, PIAS2, KATNAL2, SH2D3C, LSM14A, KATNB1, AIM2, BCL6, SOD1, SLC25A22, PBXIP1, TUBA4B, GLUD1, BICDL1, CAND1,
TAF11, ANKS1A, RPRD2, PPP2R5B, SELPLG, CCDC174, KIF15, KIAA1143, MT2A, ISCA1, MPC2, DCAF6, CFLAR, AP3S2, POMP, SLC25A45, INSIG2, RPAP3, CXCR5, GLRX, TUBB3, PLD3, PRKCI, CDK11B, ODC1,
SECTM1, AFG3L2, TXLNB, TMEM18, SNX24, CCNC, FGD3, BCL2A1, TATDN1, ROCK2, NDUFB9, CHD1, P4HTM, SLC12A7, MTAP, LGALS8, XPOT, RBM27, SLC18B1, PITRM1, SEMA4D, H1-2, DCLRE1B, AP4B1, PCBP1,
CXXC1, CCDC186, H4C5, CLCC1, EPDR1, H4C9, NSUN6, CCSER2, SMIM10L1, PRH1-TAS2R14, RHOQ, ATP6V1E2, H4C1, H3C1, CCL3L3, CCL3L1, NIBAN1, STYK1, PCNP, RGS3, H2BC13, H2AC13, FOS, TNFRSF17, NPIPB2,
METTL3, TM9SF4, MMP9, H2BC4, H2AC6, CYBC1, HELB, APOBR, H3C15, H3C14, PPIG, LRRC26, ANXA2, ABT1, UBE2K, SLC7A7, IFI30, EIF3B, TLR4, PAK1IP1, C6orf52, EIF4E, LCP2, CDK7, C19orf12,
BCL3, MTRNR2L10, NECAB3, XXYLT1, MICALL2, H3C8, TRMT1, SRGN, NME7, BLZF1, ANKRD28, ZNF516, TFAP4, RPS8, JPT1, FERMT3, CREM, AIFM2, PARPBP, NUP37, GPR148, DST, BEND6, ZNF839, VWA7,
TLR1, SYTL1, RREB1, PTP4A2, H4C2, BLOC1S6, LRP1B, LOC388282, UBE2L5, ELL, SNRPN, UCHL3, COMMD6, LMAN1, IDH3B, PPP1R3E, ZNF771, H2BC21, H2AC21, H2AC20, ANAPC7, PRDM11, NR4A3, ABCG1, WWP1,
ITGB3, YWHAE, NSMCE3, FNTB, ARHGAP15, TMT1A, JPT2, PSMD12, GRHL3, E2F3, SHLD2, ITGB3BP, EFCAB7, TOM1, H4C13, H3C11, ASB2, PTK7, NIBAN2, GCNT2, TREX1, THAP4, ITGAL, ATG4B, ASXL3,
P2RY8, NUDT11, SFXN5, MARCHF6, FCAMR, CD79A, IQCB1, H2BC5, EAF2, NOCT, PAFAH1B1, CLCN3, SEMA3F, ACYP2, VIPR1, VAV1, SPATA2, ATAD3A, EPC1, PIK3R1, MED27, FLYWCH1, ZNF484, NINJ1, PIWIL2,
TBXAS1, HAVCR2, NUF2, H3C13, H2BC15, H2AC15, ZNF830, SLC35E2B, CCT6B, PARP4, CLNS1A, TBC1D17, S100A2, RAB40C, CCT5, ATPSCKMT, ANAPC10, AKT1S1, ABCE1, FSD2, MIR3667HG, ARHGAP31, PXT1, H1-4, SMAD1,
RANBP2, ZNF222, TNPO1, SIPA1L2, SETD1A, SNX13, TRAK1, RHOH, H3C2, DOHH, H2BC26, H2AC25, DEDD, ZNG1B, DNAJA3, ATG101, SETBP1, NUP133, ERCC1, TTBK2, RBM11, IL21R, ZNG1E, ZNG1C, CASP4,
LUC7L, LDB3, CNPY3, ARHGEF3, APOBEC3A_B, APOBEC3A, ALDH3A2, H2AC19, H2AC18, TPR, ODR4, ZCCHC8, TPGS1, H3C4, H2BC7, H2AC7, GSTO1, OLFM2, ECI2, ATP2C1, RTL10, PRPSAP1, MTRNR2L9, IL6R, GNB1L,
FCMR, SET, ALDH4A1, ST6GALNAC4, MTA3, TOMM5, SULT1A4, SULT1A3, AP5S1, SUFU, QTMAN, ACTR1A, STS, KRTAP4-2, ZBTB38, MEIS1, SLX4IP, SLC45A4, PCMT1, MICAL3, DEPTOR, H2AC4, ILF2, NBR1, GLIPR1,
SSNA1, RABGAP1L, ANAPC2, HMGA1, H2BC18, CLIC1, SLC25A16, H2BC11, H2AC11, TRMO, PRKAG2, H3C12, UBE4A, SPRYD4, SH3TC1, ZNF613, STIM1, SNX9, H1-3, TTLL1, TMEM243, HSDL2, GAB2, THOC3, BET1,
CYP4F11, VIM, HGS, DOCK10, ARL16, RTF2, RIT1, RAB9B, AOPEP, TRPV3, SF3B5, ZNF460, GOT2, WDR74, PLEKHH3, SEC22B, PDE4A, EMP1, HJURP, CSRNP1, CC2D1B, IST1, TBL1XR1, NR2C1, NOL8,
GARS1, FCRL2, DBNDD1, CENPP, CBR3, SLX1B, SLX1A, C2CD4A, BOLA2B, BOLA2, USP38, S1PR1, PIP4K2C, ITGB8, ASIP, ZNF233, ZBED5, CASC3, WDR62, THAP8, STAMBPL1, CDON, CCR7, USP7, TRIP13,
PEF1, BRD9, ABRAXAS2, PYHIN1, PPP1R14B, GPR68, CPNE2, BOLA2-SMG1P6, GPATCH2L, AFF1, RASGRF1, PABIR3, TBC1D15, SMYD3, PRR5, KCTD9, URI1, TUBB4A, CDKN2C, SNX10, NDUFS2, MYO18A, MCCC1, H3C10, ZNF593,
GFOD1, EMP3, COA6, ZNG1A, C1orf232, ANAPC15, SLC7A5, SBNO1, RBBP7, NOL4L, IL6ST, FBXO33, BIRC3, SND1, CD36, ZCWPW1, TMEM259, RRM1, NUDT4B, MEPCE, MAPKAPK3, MACIR, ZNF655, SIRT4, PRKAB1,
UNC5B, RIDA, POP1, HPCAL1, CLECL1, FRMD6, TINF2, PIP5K1B, LRRC8B, FPR1, SYVN1, RPL22L1, ING4, EHD3, CAPN14, TRMT61B, H2BC12L, ZNG1F, ZNF667, THEM6, SOAT2, PIKFYVE, EZH1, CYB5R4, TRIM16L,
H1-1, ATP5MC2, ASPSCR1, ZSCAN31, TCP11L1, NECAP1, GALNT3, UFSP2, RMP64, MOSPD3, NAA38, MTRNR2L1, H2BC3, RHBDD1, GPR183, TRMT112, SLC26A4, PWWP2B, PRDX5, NAP1L2, GPR35, DYRK1A, MS4A7, IFIT2, FBXW9,
CORO2B, BCAS2, APOBEC3D, NRAS, CCDC88A, WDR53, NCBP2AS2, NCBP2, MAP3K2, FBXO45, RANGAP1, PFKM, CHST2, BMP3, B3GNT7, SLMAP, REX1BD, LRRC57, HAUS2, CCDC50, CBR1, NAT10, CCL4L2, CCL4, ZNF740,
SIAH2, RNF149, CUEDC1, CSAD, AGTPBP1, TFIP11, KMT5A, PRMT5, MYL6B, H2AC16, CRLF2, TRIM37, TNFSF14, ADGRE3, USP31, PDXDC1, MORF4L1, H2BC17, H2AC17, ZNF831, NLRP1, MPEG1, DCP1A, CRELD2, ALG12

Factor: BACH2 (BACH transcriptional regulator 2)
